Transcription factor: POGK (pogo transposable element derived with KRAB domain)
Species: Homo sapiens
Database: ChEA3, GTEx co-expression library
Content: the 300 genes whose expression follows the factor's most closely across GTEx samples

Co-expressed genes (300):
DYNC1LI2, LPAR1, SEPTIN8, PKP4, CLIP2, FGF1, BCAS1, SHTN1, NIPA1, GMFB, RFTN2, MTURN, MAP4K4, SLCO1A2, SEPTIN7, SLC44A1, FEZ1, HIPK2, GOLGA7, ERMN, LINC00320, CLDND1, SOX8, PLEKHB1, FMNL2,
PIP4K2A, CNP, ERBIN, ZEB2, TP53INP2, KIF5B, ANKRD40, PAQR6, KLHL32, LINC01630, ENOPH1, OLIG1, CDK19, DOCK1, LINC03122, CENPB, SEPTIN4, NKX6-2, PSG8-AS1, NKAIN2, PAIP2B, QDPR, WNK1, LHPP, SLAIN1,
AMER2, PHACTR3, NTM-AS1, GPM6B, OLIG2, PCDH9, SPOCK3, NIFK-AS1, MOBP, RAP1GDS1, C12orf76, IGIP, ANLN, DENND5A, RAC1, ASPA, CNTN2, ZNF536, EPN2, ATG4C, ANKIB1, QKI, LINC01608, MBP, PAQR8,
CADM4, PMP2, TMEM235, ROM1, PRR18, PLLP, P2RX7, MOG, PEX5L, CCP110, ZNF664, ADARB2, MTSS2, PEA15, MVB12B, LLGL1, FGFR2, DLG1, POU3F3, DIP2B, TMEM144, S100B, KIF6, CNDP1, PAAF1,
BDNF-AS, PPP2CB, ZCCHC24, BCL2L2, KCNJ10, CNTNAP4, TRAK2, RAB11FIP4, CDK2AP1, NIPAL3, ABCA2, PTPN11, POU3F2, PLP1, TSC22D4, DBNDD2, GDF11, LACC1, TRIM2, MAG, PSRC1, RAP2A, MAP7, GPR62, OPALIN,
LMCD1-AS1, GAL3ST1, GPR37, GAB2, KIAA0930, KCNMB4, DAAM2, ARHGAP5, TTYH2, FRS2, TBC1D12, GDF1, UGT8, SEC14L5, ASPHD1, TULP4, AGAP1, EDIL3, LINC01792, MTCL3, TMEFF1, TSR2, OMG, SECISBP2L, FAM181B,
KCNK10, FN3KRP, RAPGEF5, LGI3, SKA2, CPB2-AS1, USP46, SYNJ2, SLITRK2, MBOAT2, APLP1, CHADL, TMEM278, SNX30, DPYSL2, TMEM151A, WDFY3, NKX2-2, ST18, SLC48A1, LINC00609, ZNF326, KLHL5, LINC01546, LANCL1,
LINC01877, CTTNBP2, PHLPP1, HHIP, TMTC4, RNF220, LINC01102, NACAD, PANTR1, STMN4, FA2H, COBL, GJC2, LHFPL3, NACC2, ITPK1, SEC62, NPAS3, PDE6B, TRIM41, SLC5A11, FGD5-AS1, SERINC1, KIDINS220, PAPSS1,
AGPAT4, ANKRD65, AIF1L, GPSM2, ARHGEF26-AS1, GPRC5B, TNR, PACC1, C18orf32, TUBA1A, HAPLN2, LINC00641, PRMT2, KDSR, METRN, B3GAT1, SCRN1, FRMD5, FBXW11, TTLL7, TAFA5, LINC00639, JAKMIP2, ARHGAP21, MEGF10,
PTPRZ1, TBCB, LINC00486, IL1RAPL1, TBC1D9B, ZNF470, METTL22, C22orf46P, SCD5, PRRG1, PTP4A2, TMTC2, MAP4, BCAN, PACS2, PTPRD, CERCAM, PXK, STXBP3, TRAM1L1, KLHL2, FAM171A1, DYNC1I2, WIPF2, VPS41,
MAP4K5, ZNF260, MAGI2, C10orf90, HCG23, PLPPR1, PAQR4, LINC01299, PPP2R2C, MAP6D1, SLC35A5, SLC24A2, GPR137B, SOX2, HMX1, CARNS1, MARCKSL1, ZNF24, NLGN3, DHX16, FAM107A, ITPKB, ELOVL7, DENND11, RTKN,
LINC01445, ZNHIT6, ARHGAP22, RMDN3, CTNND2, C1QL1, GNAQ, GRM3, RAB5A, VXN, TMEM229A, ATP2C1, RASSF2, FBXW4, ZNF621, QTMAN, FAM124A, ZHX1, KIAA1755, BAALC, PSMD10, DPYSL5, PHYHIPL, EVI2A, FAHD2CP
